# 5-carboxymethyl-2-hydroxymuconate delta-isomerase activity

Organism: Pseudomonas aeruginosa PAO1
Source: Gene Ontology annotations
Aspect: molecular function
Evidence codes: IEA electronic annotation

Catalysis of the reaction: 5-carboxymethyl-2-hydroxymuconate = 5-carboxy-2-oxohept-3-enedioate.

Genes annotated directly: enables, IEA (4):
PA1966, PA4122, hpcD, PA4121

Identifier: GO:0008704
Synonyms: 5-carboxymethyl-2-hydroxymuconate D-isomerase activity; HHDD isomerase activity
Parent terms: is a intramolecular oxidoreductase activity, transposing C=C bonds
